Transcription factor: ZNF780B (zinc finger protein 780B)
Species: Homo sapiens
Database: ChEA3 tissue library, pancreas
Content: genes co-expressed with the factor in samples of this tissue

Co-expressed genes (300):
PSMC4, FOXO1B, TMEM278, SUPT5H, RP11-126O22.1, HOXC13, HMX3, HHIPL2, PAF1, AKT2, SAMD4B, HOXC12, MED29, TIMM50, TBX1, CEND1, HMX2, HOXC10, CTB-14A14.2, CARD18, VAX1, PAX2, ESX1, RP11-126O22.7, PLEKHG2,
ZNF546, CYB5R2, FBXO27, PRR35, FBL, AVPR2, RP11-126O22.2, RP11-125H8.1, ELOVL2, BARX1, FBXO17, ATP8B3, HERC4, RP11-126O22.9, MCOLN2, HOXC11, PRAME, KHSRPP1, DPY19L2P1, RP11-146E13.5, ZNHIT6, RP11-126O22.11, DDX43, RP11-501C14.7, HTR1B,
KCNQ5, B4GALNT1, H3P4, RP11-71B7.1, RP1-302G2.5, RPS16, RP11-126O22.3, ACOT12, RP11-126O22.10, CGAS, KIF25, RP11-126O22.8, EIF3K, RP11-561N12.5, MYBL1, ACP7, MAP3K10, SLC10A4, GPIHBP1, TP53TG3B, LA16C-60H5.7, CIMAP1D, RBM24, DYRK1B, RGS20,
RPS6P8, NFKBIB, TCAM1P, RP11-126O22.6, UBE2S, TRIM6, ATF5, NRIP3, MT1L, RRM2, ZNF878, FZD9, RP11-561N12.6, ANKRD63, SATB2, NIPA1, RP11-126O22.5, OOEP, HOXC6, CHD5, GRK1, ABCC1, INHBB, POLR1E, AFAP1L2,
CEP55, TPX2, NXN, CNTROB, CTPS1, DDIAS, OSTM1, CCP110, OR2AG2, ITPRIPL1, DLL3, CABYR, NEU4, SLFNL1, MED15P5, RFLNB, SLC35F2, GNA12, MFGE8, RP11-496I2.5, MELK, KIF4A, RP11-55J15.2, CEP85, SLC26A2,
BTG4, ZNF780A, ARHGAP11A, EID2, EIF4G2, CCNP, CLTA, CYP26C1, SPDYE20P, NRG2, PRR23A, CBL, FHL2, EIF3B, AKAP12, OVOL3, PTPN14, CA8, DRAP1, RPL7P3, EFHD1, OR1F2P, TP53TG3C, ALX4, CCDC63,
AC008427.2, ASCC1, LRRC8C, RP11-145E5.5, PTCHD3, PPP1R14A, ELMOD1, CIP2A, RP11-126O22.4, PABIR2, LRRC14B, HAPLN3, TRIM59, WDR76, SGO2, MRPS12, NUP98, LRFN1, RP11-494O16.3, RNF216, RPL29P23, RP11-564D11.3, GARIN2, KRT32, NOL9,
ANAPC7, CCT6A, NUP43, CRIPTOP7, WT1, EIF3EP1, CENPI, ARHGAP29, RP11-38J22.2, AC114776.1, NEU3, RP11-566K19.5, PITX3, OTUB2, TMEM41B, MICB, GATA5, DLX3, ERCC6L, AC013461.1, TTPA, L1CAM, MCM8, KIF23, CHORDC1,
GOLM2P1, RUMY2, CENPVL1, RP11-141O19.1, RP11-435F17.3, ADORA2B, AC005077.14, ZNF215, FAM43A, RP11-243J16.8, KRR1, BUB1, BNIP3P17, CCDC137, RP11-1223D19.1, PRIM2, IL31RA, QTRT2, MERTK, CBX3, RP13-766D20.1, FBXO10, RBMXL2, CARS1, C1QTNF12,
MYADML2, SNX18P7, CENPVL3, TYMS, KNL1, WBP1L, KCNH4, SPAG5, CHRNA10, RPSAP65, AC004840.8, STEAP1B, FAABTP, HDAC1P1, RP11-654E17.2, PCDHB17P, VIM, ZBTB24, QTGAL, EPB41L2, RP11-320L11.2, CEP20, SARS2, EIF4A2P2, GAS2L3,
ZBED5, RP11-495P10.9, CAPN11, PCYT1A, PXN, OLFM5P, CDCA5, RUMY4, ANLN, ZNF239, PRC1, BUB1B, U2AF2, MGAT5B, EPDR1, ACTN4, RBFA, DLX2, NBPF1, RACGAP1, TACC2, RP11-834C11.12, TMEM156, TRMT2B, HELLS,
SLC29A1, RP11-216L13.21, CDC7, SMIM45, SH2D5, HOXB4, PUS1, CSH2, GRHPR, WDR62, C12orf56, STAC, YBX2, RP11-23J9.7, TFAP2E, INTS8, RP3-525L6.2, BIRC5, RP11-439M15.1, BTNL9, FIGNL1, TXNDC2, HJURP, GDF5, DNAJC9
